Organism: Xenopus tropicalis
Source: Alliance of Genome Resources disease annotations
Evidence codes: IEA electronic annotation

Associated genes (1):
- rab33b (RAB33B, member RAS oncogene family): implicated via orthology, IEA based on RAB33B (Hsa), Rab33b (Mmu)

Disease: Smith-McCort dysplasia 2
A Smith-McCort dysplasia that is characterized by short trunk dwarfism with a barrel-shaped chest, rhizomelic limb shortening and that has material basis in homozygous or compound heterozygous mutation in the RAB33B gene on chromosome 4q31.
Identifier: DOID:0081271
Synonyms: SMC2
Parent terms: is a Smith-McCort dysplasia
